Organism: Homo sapiens
Source: Enrichr library DepMap CRISPR GeneDependency CellLines 2023
Set type: genes whose CRISPR knockout reduces the fitness of a cancer cell line
Resource: https://depmap.org/

Genes (435):
RARS2 COQ6 TECR PTK2 HK2 DNAAF5 OR4N2 ZNF91 OR1E2 SMAD4 NCOA4 HOXD13 ATP5PF RFK CCDC6 SNRNP48 MRPL28 BIRC6 RPL41 BET1 MRE11 DIDO1 NAA30 H3-4 QRSL1
TLN1 MEAF6 AMY2A ACTR1B MIOS KCTD10 RELA MRPL13 PLEKHM1 TRIR VEZT VPS4A CIP2A TKT COG2 MRPS27 ACVR1B CSH2 C18ORF21 TMX2 UMPS CMIP TRMT6 YAP1 EFR3A
AVPR1A FOXO3 MCMBP HIGD2A MT1HL1 MIDEAS MRPL47 MRPL48 PSTK GRSF1 GOLGA8R VCL KDM8 HAP1 RTTN AKIRIN1 C1QBP PDS5B EIF5B FANCI MRPS18C ANXA8L1 OR1D5 EEFSEC FBLIM1
TEAD1 KDSR ACSL3 PCNT GADD45GIP1 MAPRE1 AKR1B15 NSMCE2 PIK3R4 ENO1 OR6C6 KAT7 CXCL2 KHSRP RPUSD4 BRD2 PRKAR1A DNAJB6 SLC3A2 JMJD6 CAD GLMN SWSAP1 POC1A RNF123
LMNB1 VOPP1 NFYA ACACA RTN4IP1 FAF2 PTCD1 LSM12 IDH3A TIMM17A CIT TADA2A GPATCH1 GFM1 KIF14 MRPL14 TBC1D28 NDE1 SLC4A7 MARCHF6 ITGB5 MRPL11 FAAP100 BRAF H2BC26
TNPO1 MRPS18B PRORP OR4C46 CHTF8 KRT31 SAP130 UFM1 MYBL2 SREBF1 EXOC2 UFSP2 PARN KCNJ9 RHOC TSEN34 SSBP3 WARS2 TRIO OR2T2 SMG8 DICER1 TIMM8A AURKAIP1 MZT2A
NSMCE1 MBTPS2 MRPL44 NAA35 HSPA14 APC MRPS35 CEP55 PTPN20 ACVR2A ERAL1 ATP5MG CYB5B ANKHD1 DPH2 TRAF6 LLPH GLRX3 ZZZ3 FBXL18 FANCL PRRC2A TRMT10C DNLZ MRPS15
F3 PARS2 SLC16A1 SLC25A5 NISCH WDR91 ENDOG USP30 FBXO42 TPRKB MAP3K7 DLG5 TRAF2 TIPARP PMVK PPA2 RCC1L CLCC1 MRPL22 ILK RRP36 NR2C2AP UGCG NME2 MRPL17
TEN1 DSCC1 MTMR6 ZFX NUP188 ERCC4 NUP35 UBE2V1 BRCA1 TRUB2 EARS2 RPRD2 DERL2 SLC2A1 JUN ZDHHC11 ITPK1 MRPL12 DMRTA2 CEP97 UFL1 STARD7 COQ8B RICTOR METTL17
NAGLU NDUFB6 CHTF18 MPHOSPH8 DUXA ZNF622 PARL CHD1 WWTR1 BRIP1 RNF31 NUTM2A ARID2 ESCO2 NUP58 MRPL19 SLC39A10 DRG1 SLC25A26 UBIAD1 POLQ H2AC25 TAF4 MRPL3 PC
SSBP1 MAP2K1 KRTAP4-3 YEATS2 UBE2T PRCC RNF168 TUBE1 VKORC1L1 PKN2 CSDE1 CARM1 PPP6R3 CCDC12 RPIA ADSS2 PSMG1 XRCC2 LARP6 MRPS6 TRMT61A NDUFB4 MPRIP COXFA4 OST4
RFWD3 COASY PNKP SPTSSA EMC4 EMC1 FOSL1 LAMTOR4 DPH1 METTL15 C1D NDUFB8 MRPL46 PITRM1 ATXN10 MRPL23 PDCD5 RB1CC1 HSD3B1 BRK1 SINHCAF GMNN COX6C MRPL40 ZFP36L1
ACTR5 SETDB1 FGFR1OP2 SYNCRIP SLC7A5 ERCC6L PMM2 ALG5 PTBP1 SEPHS2 EIF5AL1 ZC3H13 NCKAP1 NRDC PIAS1 CDS2 ELOVL1 GLRX5 TP53BP2 CCS RNF40 KIFBP TEFM TNFRSF8 MRPS31
NSMCE4A BRCA2 C17orf58 BMPR1A MT2A YME1L1 NAF1 CDCA3 HEMK2 MRPS25 MRPL24 FLII MRPS7 SEPSECS PRKRIP1 MRPS28 ARMC5 SETD5 LARS2 CHCHD5 TWNK MRM2 UCHL5 CENPP VTI1B
UGP2 CDH2 ELAVL1 IMPDH2 TAFAZZIN CTAGE9 ZNF468 MMGT1 MRPS30 LEMD2 TUFM RAD51B MGAT1 STK3 MIPEP BARD1 KIAA1143 HUS1 PSME3 AP3S1 DROSHA CXXC1 ASCC3 GJA3 AARS2
NDUFA8 MEN1 PRAMEF18 RHOA ITGAV MRPL9 COQ5 PFAS POLR2M GATB PALB2 MORC2 DAXX MIMS1 EED TSC22D2 TEDC1 POLR1G MRPL15 CDK5RAP3 LRRC43 UBA5 CNN2 FARS2 GPI
PSMF1 NDUFS2 CHCHD3 CASC3 SLIRP ADAT3 MRPS26 ODR4 DDX1 ZNRD2 ZFC3H1 PNISR TEDC2 AQP7 WASHC2C MRPL2 F2R RRAGA DNAJC21 WDR73 PPP6C HSD17B10 ARHGEF1 STK11 ZNF593
CEP135 METTL1 OR4K1 MSL1 MRPS2 ATG9A SUZ12 PDCD6IP KATNB1 IPPK

Gene set: GCT
